Greenberg dysplasia
Homo sapiens, Orphanet rare diseases and associated genes

Greenberg dysplasia is a very rare lethal skeletal dysplasia characterized by fetal hydrops, short limbs and abnormal chondro-osseous calcification. The disease is characterized by early in utero lethality and affected fetuses are considered as nonviable.

Identifier: ORPHA:1426
Parent terms: is a Sterol biosynthesis disorder; is a Chondrodysplasia punctata

Associated genes (1):
- LBR (lamin B receptor): disease-causing germline mutation(s), PMID:21327084
